Organism: Homo sapiens
Source: miEAA, miRTarBase mature

microRNAs (5):
hsa-miR-215-5p hsa-miR-26b-5p hsa-let-7b-5p hsa-miR-193b-3p hsa-miR-192-5p

microRNA set: IDI1
